Organism: Macaca mulatta
Source: Gene Ontology annotations
Aspect: molecular function
Evidence codes: IEA electronic annotation

Genes annotated directly: enables, IEA (4):
ABCA4, ADH4, CYP2W1, OPN3

GO term: all-trans retinal binding
Binding to all-trans retinal, a compound that plays an important role in the visual process in most vertebrates. All-trans retinal (trans r., visual yellow) results from the bleaching of rhodopsin by light, in which the 11-cis form is converted to the all-trans form. Retinal is one of the forms of vitamin A.
Identifier: GO:0005503
Synonyms: all-trans retinaldehyde binding; trans retinal binding; visual yellow binding
Parent terms: is a retinal binding
